Organism: Homo sapiens
Source: Gene Ontology annotations
Aspect: biological process
Evidence codes: IMP mutant phenotype

Genes annotated directly (1):
- FBXO5 (F-box protein 5): involved in, IMP PMID:17875940

GO term: negative regulation of DNA endoreduplication
Any process that stops, prevents, or reduces the frequency, rate or extent of DNA endoreduplication.
Identifier: GO:0032876
Synonyms: down regulation of DNA endoreduplication; down-regulation of DNA endoreduplication; downregulation of DNA endoreduplication; negative regulation of DNA endoreplication; negative regulation of DNA re-duplication
Parent terms: is a negative regulation of cell cycle process; is a regulation of DNA endoreduplication; is a negative regulation of DNA-templated DNA replication
Regulates: negatively regulates DNA endoreduplication
